Organism: Homo sapiens
Source: Human Protein Atlas

Genes (594):
FNDC1, SFRP2, S100A4, MTHFR, ITIH5, FBN1, LOXL3, GFRA3, SYTL2, C1orf54, ADGRA2, PNKD, LRFN5, COL6A2, SMYD3, EMP3, MYCN, ITM2A, FAM180B, GLIPR2, MAGED2, HAAO, MRC2, IFI6, THY1,
SLC9A1, CFAP20, ETV1, TRAC, PSD3, HMGCLL1, OLFML3, MFAP4, GEM, PLPPR4, ZAP70, NGEF, HPSE2, TMEM14A, STMN3, TRPS1, ITGB8, MAGEE1, ZMAT1, SMS, NAP1L3, CFD, ST8SIA2, CSRNP3, LTBP3,
ANKRD65, DPT, KDELR3, PLK2, GNAO1, TSPAN9, ADAM22, CXCL14, MEOX2, GAL3ST4, LSP1, ITGBL1, SMOC2, SUPT20HL1, FGFBP2, UNC119, CAPN5, P3H3, FBLN1, PPDPF, DCHS1, UBA7, SCAI, CDHR3, DOK6,
TENM4, PRRT2, MTCL3, TMEM178A, PNMA8A, RAD51B, C2orf92, DNMT3B, SERPINE2, ARMCX1, ANGPTL5, ARHGEF9, MMP16, FCGRT, CFAP68, ADAMTSL3, ADAMTS16, EFEMP1, PDCD1LG2, L1CAM, ISLR, SLC6A9, DLG3, CRMP1, NAP1L2,
ADAM33, EGR3, CLEC3B, ZMYND15, SCNN1D, AFF3, TMEM176A, SGSM2, STK32B, IFI27L2, SH3YL1, CCN3, PRMT2, USP51, CATSPERT, EPHB3, CCDC180, EFS, TNFRSF19, LFNG, EMID1, FERMT1, MANBA, FAT1, PAMR1,
TTC8, COL3A1, MOXD1, GPX8, BEX3, GLCE, LAMA4, CCL5, MBOAT1, ANKRD29, SPATA18, GNG2, CRABP2, COL6A1, ADAMTS7, GLT8D2, TMOD2, CBLN3, PTGES, SARDH, FKBP7, VASH1, CCDC80, IGSF10, FBLN7,
SEMA3B, ARHGAP22, XKR4, CERCAM, ABI3BP, EDA, ARL6IP4, SH2D1A, SORCS1, SCARA3, ASPN, DDAH2, CHODL, GALNT16, GALNT8, INHBA, NELL2, SDC2, ASIC1, FXYD6, OLFM2, OLFML1, JAM2, NIT1, NAV1,
SCRN2, SFRP1, CDH11, PTN, VASH2, GM2A, AADAT, OAS1, CD226, HUNK, NRP1, APOE, ANKRD36B, TCEAL7, PGBD1, NOXA1, FMO1, SAMD5, MAP6, STAMBPL1, ADCY7, CPQ, HTRA1, HHIPL1, C1QTNF2,
FAXDC2, NMUR1, ZNF418, TNFAIP2, CCSAP, IDNK, THBS3, CCDC81, TNMD, ITM2C, ZNF789, TEX9, PXYLP1, ELOVL4, MREG, KERA, SNCAIP, NDN, PGM5, ST8SIA1, INMT, PTGS1, GXYLT2, CHRDL1, FZD10,
COL8A2, STAC, EFEMP2, AZIN2, CTSG, LIF, TNFSF12, MGMT, BST1, TMEM98, PRICKLE1, ME3, NHSL1, PRRG3, SOX11, DDR2, NGFR, NT5E, PPOX, LPCAT4, CD248, WNT11, KLHL3, VSTM4, RTTN,
PSIP1, TSPAN11, ARMCX4, GNB3, NTN4, CHADL, RFX2, CDHR4, LRRC75B, PRDM5, P2RX7, RNF112, CD200, GP1BB, P3H2, PTGER4, SH3KBP1, KITLG, ENGASE, SEPTIN6, OSGEP, ZC3H12B, COL5A2, FSCN1, MXRA8,
OAF, PTPRD, PLXDC1, ANXA1, TTLL3, ARHGAP24, TMEFF2, RPS6KA6, EGR2, GDF10, ENPP1, IL33, FAP, COL11A1, ARHGAP33, NINL, SORCS2, CXCL12, RTKN, THBS4, CLEC11A, TCEA2, MATN2, SPAG16, NTNG1,
COL1A1, TRPV2, OXER1, ADAMTS14, RASSF9, DKK3, MAGED1, SLITRK5, STK32A, CC2D2A, NID2, ZNF589, RARG, CYS1, MYBL1, NRXN2, PLEKHG5, GJC2, SERPINI1, NRK, KIF3C, PCDH7, GRIA3, WNT5B, GVQW3,
MYADM, ARLN, DHRS1, KCNA6, TSTD3P, FAM43A, SPON2, RNF212, GPNMB, HHAT, APOBEC3C, FGL2, SEMA5A, ADAMTSL1, INSRR, SLC17A7, IGSF3, PDGFD, FAM180A, DACT1, LGALS3BP, COL1A2, MCOLN3, STIM2, BOC,
SAMD9L, MYH10, BFSP1, TRAPPC2L, LRRC15, FKBP9, PDLIM4, DCLK2, TMEM176B, EPHA3, PHGDH, FAM90A1, CUBN, COLEC12, MYMX, COL5A1, ENPP6, TMEM37, DIRAS3, ARMCX6, NHLRC4, CDK6, TUB, TVP23C, CCND1,
PCDHB5, GAS7, DENND2A, CRIP1, SMIM10L2A, ITGAL, HHIP, RGS11, CNOT9, RUNX1T1, NCKAP5, DZIP1, CYB5A, POU2AF3, KCNIP2, PLAGL1, CILP, CACNA1D, GLOD4, CCNJL, POFUT3, ADRA2A, TMEM119, ACCS, ZNF185,
FBLN2, GALNT12, CMTM3, ATP8B1, BMP5, WSCD2, PEG10, GRIK4, POGLUT3, TMEM144, OGN, MDGA1, PLAU, UTS2R, SLAMF8, GPR161, ALDH1A1, SOX8, PJA1, KLHL4, PTHLH, APBB2, AGRN, USP11, DHRS12,
ABCA8, CTHRC1, GBP1, CMKLR1, GASK1B, PAK3, DTX4, SLC22A17, CYP4X1, CYB561, LRRC3, TIMP2, CCDC171, TNFRSF25, PTGFRN, COL9A2, OBSL1, TCEAL8, LRRC4C, BTN3A1, TAFAZZIN, ENPP3, COL24A1, SLC2A10, IFIT2,
MELTF, LOXL2, PHLDB1, TMEM255A, SSC5D, EPS8L2, MFAP2, RADX, WBP1, ANKS1A, TEDC1, PDE1A, PLA2R1, PCOLCE, PIK3R6, PRKAR1B, KCNIP1, PABIR3, SERTAD4, TUBB2B, TMEM8B, EEIG2, GSTM5, GLI2, AK5,
GALNT5, CDK18, RAB42, MST1, IL17RD, HDC, PDGFRL, PTK7, CPE, MRAP2, ZNF488, NFIB, FREM1, MYH3, ACBD4, ECM1, TESPA1, NIPSNAP1, ADAM12, IFT80, EDA2R, MYL5, RNASET2, MAN1C1, OLFML2B,
TUBA1A, FGF18, TAGAP, ATP1B2, PAGR1, IFFO1, TRERF1, TUBG2, FN1, NCAM2, GPR68, RBM43, TNXB, FAM114A1, KCND2, EXOC3L4, SPAG8, GFRA2, LEFTY2, EVC, NAALADL2, BICD1, NFKBID, CCDC8, NTM,
RTN4R, PPP1R3G, MARCKS, CNTN1, MDK, TRIM2, LRRC17, CPXM2, DLEU7, MAGEF1, ZNF516, CCN5, ROBO2, MEST, LPAR4, LIMA1, TUBB6, ABR, CYBA, AMT, DTX1, HFE, S100A10, VWA1, NICN1,
EPB41L1, ACTR10, RCN3, FAM228B, EPB41L2, TSLIG3C, ARMCX2, PAPLN, COL8A1, PTGDS, PODN, SLC26A11, PRTFDC1, LTBP4, SH2D4A, F10, SRD5A1, MDFI, FGF14, LRRN4CL, ECM2, GPR173, MYOC, CRISPLD1, SLC44A3,
DNM1, SFRP4, RTL8C, ARHGAP15, PNMA8B, IGF2, TNRC6C, CDON, MAPK10, NCALD, DAPK1, PLBD1, PLAC9, GSC, SARM1, KIAA1755, ALDH1A2, EPHA7, LUM

Gene class: Skeletal muscle - Fibroblasts (cell type enriched in tissue)
